Organism: Homo sapiens
Source: GeneSigDB
Tissue: Head and Neck Cancer
Study organism: Human
Platform: Clontech_Atlas_13K
Source paper: PMID 11289099, Table21

Genes (29):
TNFRSF1A XRCC1 MAPK9 KRT4 MLH1 RPS6KA3 CKS1B KRT8 THBS2 PDGFRB ERCC1 CD40 CCND2 TRAP1 ETV6 MRAP WNT5A KRT2 MX1 LAMB1 MMP11 MMP1 SMAD4 KRT19 HLA-DPB1
CDK7 MMP17 LDHB FOSL2

Signature: HeadandNeck_Shrieve01_37genes
Table 2 The selected radiation-sensitive genes from the Atlas human cancer 1.2 array analysis
